# GW612286X

Organism: Homo sapiens
Source: DSigDB
Evidence: kinase inhibitor profiling, GSK panel

Targets (10):
- CSF1R (colony stimulating factor 1 receptor): 5.94% of control activity at 1uM
- FLT1 (fms related receptor tyrosine kinase 1): 12.01% of control activity at 1uM
- FLT3 (fms related receptor tyrosine kinase 3): 12.79% of control activity at 1uM; 9.65% of control activity at 1uM
- FLT4 (fms related receptor tyrosine kinase 4): -5.58% of control activity at 1uM
- FYN (FYN proto-oncogene, Src family tyrosine kinase): 14.56% of control activity at 1uM
- KIT (KIT proto-oncogene, receptor tyrosine kinase): 4.2% of control activity at 1uM
- LYN (LYN proto-oncogene, Src family tyrosine kinase): 14.42% of control activity at 1uM; 12.64% of control activity at 1uM
- PDGFRA (platelet derived growth factor receptor alpha): 8.43% of control activity at 1uM; 9.84% of control activity at 1uM; 3.49% of control activity at 1uM
- PDGFRB (platelet derived growth factor receptor beta): 12.47% of control activity at 1uM
- SRC (SRC proto-oncogene, non-receptor tyrosine kinase): 7.92% of control activity at 1uM
